Gene list: Terpenoid Metabolic Process (GO:0006721)
Species: Homo sapiens
Database: Enrichr library GO Biological Process 2026
Set type: genes annotated to a Gene Ontology biological process
Resource: http://www.geneontology.org/

Genes (10):
ALDH3A2, BCO2, CYP1A2, CYP2C19, CYP2C9, CYP2D6, CYP2E1, CYP3A4, FDFT1, PLPP6
